Influenza A virus (A/swine/Hong Kong/126/1982(H3N2)): curated Gene Ontology annotations
Source: UniProt-GOA
Evidence codes: ISS sequence or structural similarity

host cell cytoplasm (cellular component, GO:0030430)
- PA (Protein PA-X): located in, ISS

host cell nucleus (cellular component, GO:0042025)
- PA: located in, ISS
